Organism: Homo sapiens
Source: Enrichr library CellMarker 2024
Set type: marker genes of a cell type
Resource: http://bio-bigdata.hrbmu.edu.cn/CellMarker/

Genes (207):
ABCB7, ACYP1, ADGRL2, AEBP1, AKAP12, ANO10, ANP32E, ANXA2, AP1S2, ARL4A, ARL8B, ARMCX2, BBS4, BCAT1, BCHE, BIN1, BIRC5, BNIP3, BRD3, BUB1B, BUB3, CARD8, CASP7, CAVIN1, CBX1,
CCNG1, CD34, CDC42EP2, CDCA5, CDK13, CDKN1C, CENPK, CENPN, CENPU, CEP152, CES1, CKS1B, CMTM7, COL6A2, COTL1, CPAP, CSRP3, CTDSPL2, DAB2, DDAH2, DLGAP5, DNAJC1, DNMT1, DNTTIP2, DPH3,
DPYSL2, DTYMK, EFHC1, EIF2S3, EIF4E, ELF1, ENTPD1, EPHB4, ETS2, F2R, FANCI, FGFR1, FKBP1A, FLRT2, FN1, FSTL1, GARRE1, GARS1, GGH, GLTP, GMDS, GNG11, GPC3, GPCPD1, GPR161,
GYPC, H1-4, H2AZ1, H4C9, HAPLN1, HELLS, HLA-E, HMGB1, HMGB3, HMGN2, HNRNPD, HSPB1, HYCC1, IDH2, IFI16, IFT27, INVS, ITGA5, ITGAE, ITGB3BP, ITM2A, JAM3, KCNH8, KIF20B, KIF22,
KIF23, KLHL7, KNTC1, LAMA4, LDB2, LDHA, LIFR, LIMS1, LMNB2, LRRN3, MAN1A1, MARCKS, MCUR1, MDK, MEIS2, MGMT, MIGA1, MRPL13, MRPS34, MYD88, MYH10, MYO1C, MZT1, NCAPH, NELL1,
NFIB, NR2F2, NSMCE2, NSMCE4A, NUDT1, PCDH17, PCLAF, PCOLCE, PDCL, PDE6D, PEAR1, PFN1, PLK2, POLR2E, PPIH, PPP6C, PROCR, PRR11, PSMB3, PTEN, PTMA, PTN, PTTG1, RAB1B, RAD51,
RAMP2, RANBP1, RASGRP3, RCBTB2, RCHY1, RFWD3, RPAP2, S100A4, SASH1, SELENOP, SERPING1, SH3BGRL3, SKA2, SLC35E3, SLC39A9, SLIT2, SMTN, SNAI2, SNAP47, SNRPD1, SOX4, SPAG5, SPATS2L, SPTBN1, SSBP2,
ST6GAL1, ST8SIA1, STMN1, STX7, TACC3, TENT4A, THOC3, THY1, TIMP3, TMEM107, TMEM116, TMSB15A, TMSB4X, TSPAN12, TSPAN4, TSPO, TTK, TUBB2A, TUBB6, WDHD1, WDR76, WWOX, XRCC5, ZBTB2, ZBTB44,
ZCCHC24, ZEB1, ZNF195, ZNF286A, ZNF362, ZNF521, ZNF652

Set: Endothelial Cell Fetal Gonad Human
